mmu-miR-877-3p
Mus musculus, DIANA-TarBase v9

Targets supported by HITS-CLIP (2):
Mpi, Rgs12

Targets supported by qCLASH (10):
Hnrnpu Igsf3 Hnrnpd Eef2 Ptpn6 Tmem38b Rnf7 Tmem245 Anp32b Sez6l
